# early endosome to late endosome transport

Organism: Danio rerio
Source: Gene Ontology annotations
Aspect: biological process
Evidence codes: IBA biological aspect of ancestor; IEA electronic annotation; ISS sequence or structural similarity

The directed movement of substances, in membrane-bounded vesicles, from the early sorting endosomes to the late sorting endosomes.

Genes annotated directly (5):
- fhip1b (FHF complex subunit HOOK interacting protein 1B): involved in, ISS; IBA
- ptpn23a (protein tyrosine phosphatase, non-receptor type 23, a): involved in, IBA
- ptpn23b (protein tyrosine phosphatase, non-receptor type 23, b): involved in, IBA
- snx16 (sorting nexin 16): involved in, IEA
- wdr91 (WD repeat domain 91): involved in, IEA; ISS; IBA

Genes annotated directly: involved in, ISS (4):
aktip, becn1, hook1, wdr81

Identifier: GO:0045022
Parent terms: is a vesicle-mediated transport between endosomal compartments
